Regulator: ENO1 (enolase 1)
Species: Homo sapiens
Database: RegNetwork

Targets (9):
AGTPBP1 HSD3B2 MYC MYCN MYOC PLG PTGS2 SUMO4 YWHAZ
